GEN1 (Homo sapiens): relations recorded in MSigDB transcription factor motif sets

GEN1 has its expression controlled by CEBPA; CEBPB; E2F1; E2F4; ELK1; FOXM1; GABPA; GABPB2; HMGA1; HNF1A; JUN; MAZ; NR3C1; NRF1; ONECUT1; PBX1; PRRX2; RB1; RELA; STAT1; STAT3; STAT5B; TFDP1; TFDP2; VSX1.
GEN1 has its expression controlled by ZBTB14.